# sperm DNA condensation

Organism: Homo sapiens
Source: Harmonizome dataset GO Biological Process Annotations 2025
Set type: biological process
Association: gene-biological process associations from curated gene annotations
Measurement: association by literature curation

Genes (13):
BRDT, CHD6, EPC1, H1-7, H2BC1, PIWIL1, PSME4, RNF8, SRPK1, SYCP3, TNP1, TNP2, TSSK6

Link: http://amigo.geneontology.org/amigo/term/GO:0035092
